Disease: Pulmonary Fibrosis and/or Bone Marrow Failure Syndrome, Telomere-Related, 1
Species: Rattus norvegicus
Database: Rat Genome Database disease ontology annotations
Identifier: DOID:9005221
Synonyms: PFBMFT1; Pulmonary Fibrosis and/or Bone Marrow Failure, Telomere-Related, 1
Parent terms: is a Pulmonary Fibrosis and/or Bone Marrow Failure Syndrome, Telomere-Related
Evidence codes: ISO sequence orthology

Genes annotated directly (3):
- Tnni3 (troponin I3, cardiac type): ISO from ClinVar PMID:25741868
- Tert (telomerase reverse transcriptase): ISO from OMIM; ISO from ClinVar PMID:15814878
- Tinf2 (TERF1 interacting nuclear factor 2): ISO from ClinVar PMID:25539146
